Abnormality of vision
Homo sapiens, Enrichr library DisGeNET

Set type: genes associated with a disease
Resource: https://www.disgenet.org

Genes (48):
- AGTR1 (angiotensin II receptor type 1)
- ALG3 (ALG3 alpha-1,3- mannosyltransferase)
- ARID1B (AT-rich interaction domain 1B)
- BRAF (B-Raf proto-oncogene, serine/threonine kinase)
- BUB1 (BUB1 mitotic checkpoint serine/threonine kinase)
- BUB1B (BUB1 mitotic checkpoint serine/threonine kinase B)
- BUB3 (BUB3 mitotic checkpoint protein)
- CDH1 (cadherin 1)
- CDH3 (cadherin 3)
- CEP57 (centrosomal protein 57)
- CTNND1 (catenin delta 1)
- CTSH (cathepsin H)
- CYP27A1 (cytochrome P450 family 27 subfamily A member 1)
- DPM1 (dolichyl-phosphate mannosyltransferase subunit 1, catalytic)
- DPYD (dihydropyrimidine dehydrogenase)
- EDN3 (endothelin 3)
- EDNRB (endothelin receptor type B)
- FOXE3 (forkhead box E3)
- HCRT (hypocretin neuropeptide precursor)
- HGD (homogentisate 1,2-dioxygenase)
- HLA-DQB1 (major histocompatibility complex, class II, DQ beta 1)
- HLA-DRB1 (major histocompatibility complex, class II, DR beta 1)
- HRAS (HRas proto-oncogene, GTPase)
- KCNQ2 (potassium voltage-gated channel subfamily Q member 2)
- KCNQ3 (potassium voltage-gated channel subfamily Q member 3)
- KRAS (KRas proto-oncogene, GTPase)
- LIFR (LIF receptor subunit alpha)
- MAP2K1 (mitogen-activated protein kinase kinase 1)
- MAP2K2 (mitogen-activated protein kinase kinase 2)
- MOG (myelin oligodendrocyte glycoprotein)
- MPDU1 (mannose-P-dolichol utilization defect 1)
- NRAS (NRAS proto-oncogene, GTPase)
- P2RY11 (purinergic receptor P2Y11)
- PAX3 (paired box 3)
- PAX6 (paired box 6)
- PLG (plasminogen)
- PRRT2 (proline rich transmembrane protein 2)
- RPE65 (retinoid isomerohydrolase RPE65)
- RS1 (retinoschisin 1)
- SCN2A (sodium voltage-gated channel alpha subunit 2)
- SCN8A (sodium voltage-gated channel alpha subunit 8)
- SHH (sonic hedgehog signaling molecule)
- SLC25A24 (solute carrier family 25 member 24)
- SOX10 (SRY-box transcription factor 10)
- TNFSF4 (TNF superfamily member 4)
- TRIP13 (thyroid hormone receptor interactor 13)
- VPS13A (vacuolar protein sorting 13 homolog A)
- ZNF365 (zinc finger protein 365)
